Gene list: abnormal muscle precursor cell migration
Species: Mus musculus (genes given as human orthologs)
Database: Harmonizome dataset MPO Gene-Phenotype Associations
Description: defects in the movement of cells that will develop into muscle cells out of the somites and/or to the appropriate location in the body (Mammalian Phenotype Ontology, MP_0003090)
Link: http://www.informatics.jax.org/searches/Phat.cgi?id=MP:0003090
Set type: phenotype
Association: gene-phenotype associations from phenotyping studies of knockout mice
Measurement: association by various assays depending on phenotype

Genes (8):
SIX1, PAX3, MYF5, GAB1, MET, LBX1, CXCR4, IL6
